Organism: Homo sapiens
Source: Enrichr library Rare Diseases AutoRIF ARCHS4 Predictions
Set type: genes associated with a disease
Resource: https://amp.pharm.mssm.edu/geneshot/

Genes (200):
ABTB1, ACSL1, ADAM8, ADGRE5, ALOX5, ANXA11, AOAH, AP5B1, APOBR, ARAP1, ARHGAP27, ARHGAP30, ARHGAP4, ARHGAP45, ARHGEF1, ARHGEF2, ARPC1B, ARRB2, ARSA, BCL3, C5AR1, CAPZB, CCND3, CCR1, CD14,
CD4, CD68, CEBPB, CHST15, CREG1, CSF1R, CSF2RB, CSK, CTDSP1, CTSA, CTSS, CTSZ, CYBA, CYTH1, CYTH4, DAPP1, DNM2, DOK3, DPP7, EFHD2, EHBP1L1, ELF4, EMILIN2, EML3, FBRS,
FCGRT, FERMT3, FGR, FMNL1, FURIN, GAA, GAK, GGTA1P, GMIP, GNAI2, GPSM3, GPX1, GRAP2, GRK2, GRK6, GRN, HCK, HCLS1, HK3, HLA-A, HLA-B, HLA-E, IKBKG, IL17RA, IL6R,
ISY1-RAB43, ITGAM, ITGAX, ITM2B, KLF13, LAMP1, LAPTM5, LGALS9, LILRB2, LILRB3, LRCH4, LRP10, LRRC25, LSP1, LYN, MAN2B1, MAP2K3, MAP3K11, MAP3K3, MAPKAPK2, MAX, MGAT1, MINK1, MOB3C, MPP1,
MSN, MVP, MYO1F, MYO9B, NADK, NBEAL2, NCF2, NCF4, NCKAP1L, NCOA4, NFAM1, NINJ1, NPL, NRROS, NUCB1, OAZ1, OGFR, OSCAR, PACSIN2, PARP10, PARVG, PIK3R5, PILRA, PLCB2, PLEKHO1,
PLEKHO2, PNPLA6, PPM1M, PPP1R18, PPP6R1, PRKCD, PSAP, PSTPIP2, PTAFR, PTGS1, PTPN18, PTPN6, R3HDM4, RAB5C, RAPGEF1, RHOG, RIN3, RPS6KA1, RUFY1, RXRA, SBNO2, SECTM1, SH3BP1, SHKBP1, SIGLEC9,
SIPA1, SIRPA, SLC15A3, SLC38A10, SLC8B1, SMAP2, SPI1, STAT6, STK40, STOM, STX11, STXBP2, SUN2, TAGLN2, TBC1D2B, TBXAS1, TCIRG1, TEP1, TGFB1, TGOLN2, THEMIS2, TLN1, TLR2, TMBIM1, TMEM127,
TMEM140, TNFRSF14, TNFRSF1A, TNFRSF1B, TNIP1, TOM1, TPP1, TRAPPC14, TRIM25, TWF2, TYK2, TYMP, UBA7, UNC13D, UNC93B1, USF2, VASP, VSIR, WAS, WBP2, WDR1, WDR81, WDTC1, WIPF1, ZYX

Gene list: Glanzmann thrombasthenia
